Organism: Mus musculus (genes given as human orthologs)
Source: Harmonizome dataset MPO Gene-Phenotype Associations
Set type: phenotype
Association: gene-phenotype associations from phenotyping studies of knockout mice
Measurement: association by various assays depending on phenotype

Genes (48):
- LTBR (lymphotoxin beta receptor)
- IL17F (interleukin 17F)
- PRKCQ (protein kinase C theta)
- BATF (basic leucine zipper ATF-like transcription factor)
- IFNG (interferon gamma)
- CTLA4 (cytotoxic T-lymphocyte associated protein 4)
- NLRP3 (NLR family pyrin domain containing 3)
- MAP4K3 (mitogen-activated protein kinase kinase kinase kinase 3)
- CLEC4E (C-type lectin domain family 4 member E)
- NCKAP1L (NCK associated protein 1 like)
- TIPE2 (TNF alpha induced protein 8 like 2)
- THBS1 (thrombospondin 1)
- TNFSF13 (TNF superfamily member 13)
- VTCN1 (V-set domain containing T cell activation inhibitor 1)
- IL17A (interleukin 17A)
- IL10RB (interleukin 10 receptor subunit beta)
- RNF128 (ring finger protein 128)
- PLCD1 (phospholipase C delta 1)
- CLEC4D (C-type lectin domain family 4 member D)
- IL17RC (interleukin 17 receptor C)
- IL17RB (interleukin 17 receptor B)
- IL22 (interleukin 22)
- MEFV (MEFV innate immunity regulator, pyrin)
- TSC22D3 (TSC22 domain family member 3)
- ITGAX (integrin subunit alpha X)
- CRTAM (cytotoxic and regulatory T cell molecule)
- NFIL3 (nuclear factor, interleukin 3 regulated)
- BHLHE41 (basic helix-loop-helix family member e41)
- IL36R (interleukin 36 receptor)
- HAVCR1 (hepatitis A virus cellular receptor 1)
- IL1RN (interleukin 1 receptor antagonist)
- TBX21 (T-box transcription factor 21)
- NLRP10 (NLR family pyrin domain containing 10)
- IL23A (interleukin 23 subunit alpha)
- FCER1G (Fc epsilon receptor Ig)
- IL17RA (interleukin 17 receptor A)
- TIMD4 (T cell immunoglobulin and mucin domain containing 4)
- MMP1 (matrix metallopeptidase 1)
- IL6 (interleukin 6)
- GPR15 (G protein-coupled receptor 15)
- ZAP70 (zeta chain of T cell receptor associated protein kinase 70)
- RFTN1 (raftlin, lipid raft linker 1)
- IL17C (interleukin 17C)
- IL21R (interleukin 21 receptor)
- CD274 (CD274 molecule)
- CLEC6A (C-type lectin domain containing 6A)
- IL12B (interleukin 12B)
- FLG (filaggrin)

Set: abnormal interleukin-17 secretion
anomaly in the production or release of a proinflammatory cytokine produced primarily by T-cells or their precursors (Mammalian Phenotype Ontology, MP_0008680)
Link: http://www.informatics.jax.org/searches/Phat.cgi?id=MP:0008680
